Organism: Danio rerio
Source: ZFIN single-gene phenotypes, by affected structure or process
Aspect: biological process

Genes whose perturbation gives this phenotype (1):
- tert (telomerase reverse transcriptase): (increased process quality) tert<hu3430/hu3430> (AB) ZDB-PUB-130201-19

Further genes annotated to more specific terms (1):
bcas2

Phenotype: regulation of signal transduction by p53 class mediator
Any process that modulates the frequency, rate or extent of signal transduction by p53 class mediator.
Identifier: GO:1901796
Parent terms: is a regulation of intracellular signal transduction
Regulates: regulates signal transduction by p53 class mediator
Child terms with annotated genes: negative regulation of signal transduction by p53 class mediator (1)
